Organism: Xenopus laevis
Source: Gene Ontology annotations
Aspect: biological process
Evidence codes: IEA electronic annotation

Genes annotated directly (2):
- cdkn1a.L (cyclin-dependent kinase inhibitor 1A L homeolog): acts upstream of or within, IEA
- cdkn1a.S (cyclin-dependent kinase inhibitor 1A S homeolog): acts upstream of or within, IEA

Further genes annotated to more specific terms (7):
bag6.L, bag6.S, batf.L, chek2.L, stk11.L, usp10.L, usp10.S

GO term: signal transduction by p53 class mediator
An intracellular signaling process that is induced by the cell cycle regulator phosphoprotein p53 or an equivalent protein.
Identifier: GO:0072331
Parent terms: is a intracellular signal transduction
Child terms with annotated genes: DNA damage response, signal transduction by p53 class mediator (4); intrinsic apoptotic signaling pathway by p53 class mediator (3)
